# cytochrome c biosynthetic process

Organism: Mus musculus
Source: Gene Ontology annotations
Aspect: biological process
Evidence codes: IEA electronic annotation; ISO sequence orthology

The chemical reactions and pathways resulting in the formation of cytochrome c.

Genes annotated directly (1):
- Hccs (holocytochrome c synthetase): involved in, IEA; ISO

Identifier: GO:1903607
Synonyms: cytochrome c anabolism; cytochrome c biosynthesis; cytochrome c formation; cytochrome c synthesis
Parent terms: is a cytochrome biosynthetic process; is a cytochrome c metabolic process
